Disease: congenital nonspherocytic hemolytic anemia 2
Species: Mus musculus
Database: Rat Genome Database disease ontology annotations
Description: A congenital nonspherocytic hemolytic anemia that has material basis in homozygous or compound heterozygous mutation in the PKLR gene on chromosome 1q22.
Identifier: DOID:0111077
Synonyms: CNSHA2; hemolytic anemia due to red cell pyruvate kinase deficiency; PK deficiency; pyruvate kinase deficiency; pyruvate kinase deficiency of erythrocyte; pyruvate kinase deficiency of red cells
Parent terms: is a autosomal recessive disease; is a congenital nonspherocytic hemolytic anemia; is a Pyruvate Metabolism, Inborn Errors
Evidence codes: IAGP association of genotype and phenotype; IMP mutant phenotype; ISO sequence orthology

Genes annotated directly (2):
- Pklr (pyruvate kinase liver and red blood cell): IAGP from MouseDO; IAGP PMID:7579416; IMP PMID:19755962; 4 more
- Ntrk1 (neurotrophic tyrosine kinase, receptor, type 1): ISO from ClinVar PMID:25741868
